mixed gonadal dysgenesis
Rattus norvegicus, Rat Genome Database disease ontology annotations

A gonadal dysgenesis that is characterized by progressive loss of primordial cells on the developing glands of an embryo, leading to extremely hypoplastic and dysfuctioning gonads resulting in one differentiated gonad and either a streak gonad or streak testis.

Identifier: DOID:14449
Parent terms: is a gonadal dysgenesis; is a Sex Chromosome Disorders of Sex Development
Evidence codes: ISO sequence orthology

Genes annotated directly (1):
- Ar (androgen receptor): ISO from ClinVar PMID:25741868
